congenital disorder of glycosylation type IIq
Caenorhabditis elegans, Alliance of Genome Resources disease annotations

A congenital disorder of glycosylation type II that has material basis in an autosomal recessive mutation of the COG2 gene on chromosome 1q42.2.

Identifier: DOID:0070269
Synonyms: CDG2Q; CDG IIq; CDGIIq; COG2-CDG; COG2-related congenital disorder of glycosylation; congenital disorder of glycosylation type 2Q
Parent terms: is a congenital disorder of glycosylation type II; is a autosomal recessive disease
Evidence codes: IEA electronic annotation

Associated genes (1):
- cogc-2 (Conserved oligomeric Golgi complex subunit 2): implicated via orthology, IEA based on COG2 (Hsa)
